# TG(14:1(9Z)/20:4(5Z,8Z,11Z,14Z)/20:3n6)

Organism: Homo sapiens
Source: Harmonizome dataset HMDB Metabolites of Enzymes
Set type: metabolite
Association: protein-metabolite associations by manual literature curation
Measurement: association by literature curation

Genes (34):
APOA1, APOA4, APOA5, APOB, APOC3, APOE, CD36, CEL, CES1, CETP, CPT1A, CPT1B, CPT2, DGAT1, DGAT2, LIPA, LIPC, LIPE, LIPF, LIPG, LPL, MGLL, MOGAT1, MOGAT2, MOGAT3,
MTTP, P4HB, PLB1, PNLIP, PNLIPRP1, PNLIPRP2, PNPLA3, PNPLA4, SLC27A1

Link: http://www.hmdb.ca/metabolites/HMDB48172
